oxidative stress resistance: decreased (menadione)
Saccharomyces cerevisiae S288C, Saccharomyces Genome Database phenotype annotations

Parent terms: is a oxidative stress resistance: decreased

Genes whose perturbation gives this phenotype (18):
- YFH1 (ferroxidase): null, classical genetics PMID:15130665; null, classical genetics PMID:19460301
- ERS1 (cystinosin-like protein ERS1): null, classical genetics PMID:27142334
- CIR2 (electron-transferring-flavoprotein dehydrogenase): null, classical genetics, nonfermentable carbon source, menadione sensitivity is not observed during growth on a fermentable carbon source PMID:21253464
- ZTA1 (NADPH:quinone reductase): null, classical genetics PMID:17497241
- SNZ3 (pyridoxine biosynthesis protein SNZ3): null, classical genetics, sensitive when treated for 3 hours during the post-diauxic phase but not during exponential phase PMID:12271461
- TRR1 (thioredoxin-disulfide reductase TRR1): null, homozygous diploid PMID:16862604
- ALO1 (D-arabinono-1,4-lactone oxidase): null, homozygous diploid PMID:10094636
- YAP1 (DNA-binding transcription factor YAP1): null, classical genetics PMID:16862604
- CTA1 (catalase A): null, classical genetics PMID:19777209
- AIM45 (Aim45p): null, classical genetics, nonfermentable carbon source, menadione sensitivity is not observed during growth on a fermentable carbon source PMID:21253464
- SWI6 (transcriptional regulator SWI6): null, classical genetics PMID:21147769
- SOD1 (superoxide dismutase SOD1): null, classical genetics PMID:25395196; null, classical genetics PMID:25511255
- CIR1 (Cir1p): null, classical genetics, nonfermentable carbon source, menadione sensitivity is not observed during growth on a fermentable carbon source PMID:21253464
- MAK16 (ribosome biosynthesis protein MAK16): reduction of function, classical genetics, significant decrease in growth, indicating increased sensitivity to redox stress PMID:41231949
- SKN7 (kinase-regulated stress-responsive transcription factor SKN7): null, classical genetics PMID:16862604
- HCM1 (Hcm1p): null, classical genetics, slightly decreased resistance PMID:20847055
- SNZ1 (pyridoxine biosynthesis protein SNZ1): null, classical genetics, sensitive when treated for 3 hours during the post-diauxic phase but not during exponential phase PMID:12271461
- MCR1 (cytochrome-b5 reductase): null, classical genetics PMID:11420140
